mitochondrial complex V (ATP synthase) deficiency nuclear type 5
Saccharomyces cerevisiae S288C, Alliance of Genome Resources disease annotations

A mitochondrial complex V (ATP synthase) deficiency that has material basis in homozygous mutation in the ATP5F1D gene on chromosome 19p13.3.

Identifier: DOID:0070463
Synonyms: ATP5F1D-RELATED CONDITION; MC5DN5; MITOCHONDRIAL COMPLEX V (ATP SYNTHASE) DEFICIENCY, ATP5F1D TYPE
Parent terms: is a autosomal recessive disease; is a mitochondrial complex V (ATP synthase) deficiency
Evidence codes: IEA electronic annotation

Associated genes (1):
- ATP16 (F1F0 ATP synthase subunit delta): implicated via orthology, IEA based on ATP5F1D (Hsa), ATPsynδ (Dme)
